Kinase: PTK7 (protein tyrosine kinase 7 (inactive))
Species: Homo sapiens
Database: KEA3, mentha library
Content: binding partners from mentha

Interacting proteins (46):
TSHR, LAMP1, CLNK, HSCB, NTRK1, PPM1A, PTEN, PTPN6, CEACAM21, RYK, MTUS2, DUSP26, TPTE, PTPN7, TMEM17, DUSP19, CDC14A, BTNL8, MTMR9, NOTCH2NLA, PPM1B, STYX, PPP3CA, DUSP15, CTDSP2,
PPM1K, ILKAP, PPP3CB, PPM1F, ATP1B4, MDFI, MTMR1, DUSP14, PTPRR, CTNNB1, DUSP29, TPTE2, PTPRO, MTMR10, KRTAP10-8, PTPN12, PTPN11, DUSP10, DUSP21, MTMR6, DUSP18
